transcription elongation factor activity
Caenorhabditis elegans, Gene Ontology annotations

A molecular function that stimulates the elongation properties of the RNA polymerase during the elongation phase of transcription. A subclass of transcription elongation factors enable the transition from transcription initiation to elongation, while another class rescue stalled RNA polymerases.

Identifier: GO:0003711
Parent terms: is a transcription regulator activity
Aspect: molecular function
Evidence codes: IBA biological aspect of ancestor

Genes annotated directly (2):
- eaf-1 (Ell-associated factor Eaf): enables, IBA
- T24H10.1 (Putative transcription elongation factor S-II): enables, IBA
